Hepatitis C virus (isolate EC1): curated Gene Ontology annotations
Source: UniProt-GOA
Evidence codes: ISS sequence or structural similarity

host cell cytoplasm (cellular component, GO:0030430)
- P27954 (Genome polyprotein): located in, ISS

host cell endoplasmic reticulum membrane (cellular component, GO:0044167)
- P27954: located in, ISS

host cell lipid droplet (cellular component, GO:0044186)
- P27954: located in, ISS

host cell mitochondrial membrane (cellular component, GO:0044191)
- P27954: located in, ISS

host cell nucleus (cellular component, GO:0042025)
- P27954: located in, ISS
